Rickettsia rickettsii str. Iowa: curated Gene Ontology annotations
Source: UniProt-GOA
Evidence codes: IPI physical interaction; ISS sequence or structural similarity

protein binding (molecular function, GO:0005515)
- RrIowa_0797 (Antigenic heat-stable 120 kDa protein): enables, IPI with UniProtKB:P18206 PMID:21841197

protein homodimerization activity (molecular function, GO:0042803)
- hemF (Oxygen-dependent coproporphyrinogen-III oxidase): enables, ISS
